Organism: Aspergillus nidulans FGSC A4
Source: Gene Ontology annotations
Aspect: biological process
Evidence codes: IBA biological aspect of ancestor; IEA electronic annotation; IEP expression pattern

Genes annotated directly (5):
- coaT (acetyl-CoA hydrolase ACH1): involved in, IBA; IEA
- AN4914: involved in, IBA
- ANIA_01689 (aldehyde dehydrogenase family protein): involved in, IEA
- acuF (phosphoenolpyruvate carboxykinase PCK1): acts upstream of or within, IEP PMID:11741859
- aciA: acts upstream of or within, IEP PMID:1465107

Further genes annotated to more specific terms (14):
- ANIA_01059 (carnitine O-acetyltransferase facC)
- facA
- ANIA_08645 (uncharacterized protein)
- alcS
- mdpE
- ANIA_07287 (protein acuL)
- facB (C6 transcription factor FacB/Cat8)
- aldA
- ANIA_06279 (carnitine O-acetyltransferase acuJ)
- aflR
- ANIA_05356 (carnitine:acyl carnitine antiporter)
- ANIA_07072 (uncharacterized protein)
- acuD
- acuE

GO term: acetate metabolic process
The chemical reactions and pathways involving acetate, the anion of acetic acid.
Identifier: GO:0006083
Synonyms: acetate metabolism
Parent terms: is a monocarboxylic acid metabolic process
Child terms with annotated genes: acetate biosynthetic process (2); aflatoxin biosynthetic process (4); acetate catabolic process (8)
